pteridine-containing compound biosynthetic process (GO:0042559)
Caenorhabditis elegans, WormEnrichr library Coexpression Predicted GO Biological Process 2018

Set type: genes predicted for the term from their co-expression with genes already linked to it

Genes (128):
- dlc-2 (putative dynein light chain 2, cytoplasmic)
- rps-19 (Small ribosomal subunit protein eS19)
- timm-23 (Mitochondrial import inner membrane translocase subunit TIM23)
- flp-20 (FMRF-Like Peptide)
- rab-39 (Ras-related protein rab-39)
- ddp-1 (Mitochondrial import inner membrane translocase subunit Tim8)
- gpa-12 (Guanine nucleotide-binding protein alpha-12 subunit)
- cox-6A (Cytochrome c oxidase subunit 6A, mitochondrial)
- mev-1 (Succinate dehydrogenase cytochrome b560 subunit, mitochondrial)
- kmo-1 (Kynurenine 3-monooxygenase)
- spp-1 (Saposin B-type domain-containing protein)
- gstk-1 (Glutathione S-transferase kappa 1)
- cyp-33C7 (CYtochrome P450 family)
- rpl-34 (Large ribosomal subunit protein eL34)
- rab-19 (Ras-related protein Rab-43)
- asg-2 (putative ATP synthase subunit g 2, mitochondrial)
- ZK550.6 (putative phytanoyl-CoA dioxygenase)
- spp-3 (Saposin B-type domain-containing protein)
- rpl-36 (Large ribosomal subunit protein eL36)
- sec-61.G (Protein transport protein Sec61 subunit gamma)
- sdhd-1 (Putative succinate dehydrogenase)
- nduf-6 (putative NADH dehydrogenase)
- cex-1 (Calexcitin-1)
- F26A3.4 (Protein-tyrosine-phosphatase)
- nhr-69 (Nuclear hormone receptor family member nhr-69)
- dlc-3 (Dynein light chain)
- sod-1 (Superoxide dismutase)
- har-1 (Hemiasterlin resistant protein 1)
- cpz-2 (cathepsin X)
- hrg-4 (Heme transporter hrg-4)
- ech-7 (putative enoyl-CoA hydratase, mitochondrial)
- Y39B6A.34 (APOPT family protein Y39B6A.34, mitochondrial;COA8 family protein Y39B6A.34, mitochondrial)
- cyc-2.1 (Cytochrome c 2.1)
- spp-5 (Saposin B-type domain-containing protein)
- rpl-22 (Large ribosomal subunit protein eL22)
- pfn-2 (Profilin-2)
- skr-3 (Skp1-related protein)
- maoc-1 (MaoC-like domain-containing protein)
- ncs-1 (Neuronal calcium sensor 1)
- rps-9 (Small ribosomal subunit protein uS4)
- nlp-40 (Peptide P4)
- cyn-3 (Peptidyl-prolyl cis-trans isomerase 3)
- nape-1 (N-acyl-phosphatidylethanolamine-hydrolyzing phospholipase D 1)
- cri-2 (Putative metalloproteinase inhibitor tag-225)
- rps-27 (Small ribosomal subunit protein eS27)
- prx-13 (Peroxisomal membrane protein PEX13)
- ZK512.4 (Signal recognition particle 9 kDa protein)
- tppp-1 (Tubulin polymerization-promoting protein homolog)
- tli-1 (CUE domain-containing protein)
- iscu-1 (NIF system FeS cluster assembly NifU N-terminal domain-containing protein)
- R06C1.4 (RRM domain-containing protein)
- dph-3 (DPH-type MB domain-containing protein;Diphthamide biosynthesis protein 3)
- gst-1 (Glutathione S-transferase P)
- gta-1 (putative 4-aminobutyrate aminotransferase, mitochondrial)
- ndub-3 (NADH dehydrogenase)
- C26C6.9 (GOLD domain-containing protein)
- cex-2 (Calexcitin-2)
- cyp-33E1 (CYtochrome P450 family)
- mlc-2 (Myosin regulatory light chain 2)
- lys-2 (Lysozyme-like protein 2)
- rps-15 (Small ribosomal subunit protein uS19)
- sod-4 (Extracellular superoxide dismutase;Superoxide dismutase)
- C55A6.7 (DeHydrogenases, Short chain)
- Y116A8C.30 (NADH dehydrogenase)
- ubl-5 (Ubiquitin-like protein 5)
- Y82E9BR.14 (Glycolipid transfer protein domain-containing protein)
- cal-1 (Calmodulin-like protein;EF-hand domain-containing protein)
- rpl-11.2 (Large ribosomal subunit protein uL5B)
- gst-42 (putative maleylacetoacetate isomerase)
- rsl-24D1 (putative ribosome biogenesis protein RLP24)
- tin-10 (Mitochondrial import inner membrane translocase subunit Tim10)
- R07E4.3 (Cytochrome b-c1 complex subunit 8)
- F09E5.3 (Putative deoxyribose-phosphate aldolase)
- ndus-8 (putative NADH dehydrogenase)
- rpl-29 (60S ribosomal protein L29)
- W04C9.2 (MICOS complex subunit MIC13)
- his-71 (Histone H3.3 type 1)
- hen-1 (HEsitatioN behavior)
- mrpl-55 (39S ribosomal protein L55, mitochondrial)
- rpl-26 (Large ribosomal subunit protein uL24)
- F37F2.2 (putative signal recognition particle 19 kDa protein)
- gst-10 (Glutathione S-transferase P 10;glutathione transferase)
- T27E9.2 (Cytochrome b-c1 complex subunit 6)
- dhs-21 (L-xylulose reductase)
- mrps-12 (Small ribosomal subunit protein uS12m)
- rpl-23A.1 (Large ribosomal subunit protein uL23A)
- tmem-135 (Transmembrane protein 135 homolog)
- F25E2.3 (Acyl-CoA thioesterase II)
- fbp-1 (Fructose-1,6-bisphosphatase isozyme 2)
- C14B9.10 (Complex III subunit 9)
- T02H6.11 (Cytochrome b-c1 complex subunit 7)
- daf-22 (Non-specific lipid-transfer protein-like 2)
- gtf-2A2 (Transcription initiation factor IIA subunit 2)
- tin-13 (Mitochondrial import inner membrane translocase subunit tim-13)
- pfn-3 (Profilin-3)
- ndua-7 (NADH dehydrogenase)
- nspg-6 (DUF19 domain-containing protein)
- vamp-8 (V-SNARE coiled-coil homology domain-containing protein)
- cdr-2 (CaDmium Responsive)
- romo-1 (Reactive oxygen species modulator 1)
- F36F2.1 (Actin-binding Rho-activating protein)
- haao-1 (3-hydroxyanthranilate 3,4-dioxygenase)
- tin-9.1 (Mitochondrial import inner membrane translocase subunit Tim9)
- natc-2 (N-terminal methionine N(alpha)-acetyltransferase NatC)
- vha-4 (V-type proton ATPase 21 kDa proteolipid subunit c'')
- mrps-24 (Small ribosomal subunit protein uS3m)
- vha-17 (V-type proton ATPase subunit e)
- R09F10.1 (Papain family cysteine protease)
- ndab-1 (Acyl carrier protein)
- C29F7.3 (UMP-CMP kinase 1)
- F13D11.3 (Protein-tyrosine-phosphatase)
- swt-7 (Sugar transporter SWEET)
- rpl-31 (Large ribosomal subunit protein eL31)
- F55C10.5 (Protein phosphatase 1 regulatory subunit 14B)
- pxl-1 (Paxillin homolog 1)
- dpm-1 (Dolichol-phosphate mannosyltransferase subunit 1)
- R102.4 (Aromatic amino acid beta-eliminating lyase/threonine aldolase domain-containing protein;Beta_elim_lyase domain-containing protein)
- cuc-1 (Copper transport protein ATOX1)
- cox-7C (Cytochrome c oxidase polypeptide VIIc)
- ets-9 (ETS domain-containing protein)
- gsnl-1 (Gelsolin-like protein 1)
- F42F12.4 (Acireductone dioxygenase)
- vha-1 (V-type proton ATPase 16 kDa proteolipid subunit c 1)
- nduv-2 (putative NADH dehydrogenase)
- clc-1 (Claudin)
- sid-5 (Systemic RNA interference defective protein 5)
- cal-2 (EF-hand domain-containing protein)
- serp-1.2 (Stress-associated endoplasmic reticulum protein)
